PHF20 human tf ARCHS4 coexpression
Homo sapiens, Enrichr library ARCHS4 TFs Coexp

Set type: genes whose expression correlates most with the named gene across public RNA-seq samples
Resource: http://amp.pharm.mssm.edu/archs4

Genes (299):
HAT1, ARID4B, ANP32E, RP11-722G7.1, RPL39L, HELLS, RP11-420K14.6, SENP5, C12orf43, TUT4, ZIC2, RPL5P17, CACUL1, SNX2, SHISA2, RSL1D1, BRD3, TRDMT1, SINHCAF, RAD52, DNTTIP2, PTBP2, H2AZ1, LSM8, PTGFR,
PPIL4, TMEM41B, RAP2B, EXOSC7, MTPAP, AP000568.2, SMU1, RAD51D, RSRC1, DPYSL2, MRPL42, UBE3D, PHIP, NDUFB4P12, BARD1, RP11-458F8.3, SRP19, SMARCAD1, SNRPF, PBDC1, HIKESHI, ARF6, LDHB, ADNP, MPHOSPH6,
ZNF286A, ZNF829, FANCL, ANKRD12, CFAP68, GPN3, MRPL22, LSM5, HAUS8, RSF1, BCLAF3, PSMA4, ATP1A4, NME6, ZNF726, CSTF1, CRBN, SPMIP11, PPP1CB, TMA16, FAM76A, MTCO1P11, PSMB5, MAPK1IP1L, MRPS10,
FAM117B, SLC26A8, RP5-961K14.2, UBE2N, EIF4E, RPL3P2, DNMT3A, OSTC, SS18L2, TRIM45, ZNF813, BORCS5, CFAP97D1, AEBP2, RBM11, RPL15, LTV1, ZNF286B, RPL7P32, DPH6, ZNF713, PSMA2, PSMA3, CTBP2P8, METTL5,
THRAP3, SPCS1, SMN1, CEP70, TBC1D24, THAP5, ESF1, CWC22, AMZ1, MED4, RBBP4P1, BAG4, TERF1, MRPL34, CASP8AP2, RPS7P4, UBE2W, NAE1, MTF2, HLA-DPB2, RBBP4, SRSF6, RMI1, TMTC3, CD160,
WDR12, XRRA1, HCAR1, EEF1E1, CEP135, DYNLT2B, TMEM33, RP11-397G17.1, MORF4L1, ULK4, SSB, LSM12, RRP15, BEAN1, CWC27, BCAT1, RPL12P38, CHURC1-FNTB, ZNF320, EIF2S3, SRRM1, IFNK, COMMD6, BRI3BPP1, AK6,
ZNF326, CCDC62, LCLAT1, LMNTD1, ZNF415, PSMC1P8, C6orf62, COPS8, PAN3, IFTAP, ZNF16, GTPBP10, AC009302.2, DPY30, SNRPG, TMEM68, LAMB4, RPL30P14, TIMM21, NUP42, PRKXP1, ZNF486, CDKAL1, RPL30P12, DDX47,
PHACTR2, SREK1IP1, PFDN4, MMS22L, LYRM4, ZNF396, DCP2, TIA1, COMMD10, RP11-490K7.4, ZNF714, EXOSC8, UBE2B, ZNF441, TBL1XR1, PIP5KL1, OR7D2, FKBP3, DSN1, MRPS17, SEPTIN14, LCTL, TMEM116, NR6A1, MNAT1,
CDC123, MRPL50, DDTL, ZNF850, CTC-359D24.3, DAAM1, COA1, GTPBP8, RP11-345J4.5, C18orf54, BTF3L4, BNIP3P17, PSMB6, INO80D, SAR1A, KIF20B, PAPOLG, RO60, CXADR, DCP1A, GRK4, ETNK1, RPL10P5, RP11-169L17.3, CRIPTO3,
XKR5, ZNF430, SFT2D3, COX18, LGALS17A, HMGB3P4, DRAXIN, SREK1, ANKRD10, ZNF674, UFSP2, HSPE1-MOB4, IAH1, PARG, ZNF564, SALL4, YEATS4, CNOT9, SLX4IP, ENTPD4, AKAP9, CRIPTO, CCNB3P1, MIR1915HG, ZNF738,
CASP2, RP11-551G24.2, SKP1, DCUN1D1, CTD-2349P21.1, FLT3LG, RP11-449H3.3, SOX4, PHAX, MAGIX, PDCD6IPP2, SKIC8, EIF4EP1, CCDC66, SBNO1, KIAA1586, KRTCAP2, ALKAL2, LLPH, TMSB15B, SUMO1, ZNF814, ZNF121, CLNS1A, MTMR9,
RBM7, ZNF544, ZFP2, PCED1B, PRPF40A, POLR3K, NUP107, MRPL39, SKIL, CSNK1A1, ZNF669, ATRX, ZNF880, FAM186B, DCLRE1C, SRSF3, TPRKB, CALM2, PSMA1, ZMYND8, PUM3, USP44, ZNF766, TATDN1
